GO term: Golgi membrane
Species: Macaca mulatta
Database: Gene Ontology annotations
Description: The lipid bilayer surrounding any of the compartments of the Golgi apparatus.
Identifier: GO:0000139
Synonyms: Golgi apparatus membrane
Parent terms: is a bounding membrane of organelle; part of Golgi apparatus
Child terms with annotated genes: cytoplasmic side of Golgi membrane (2)
Aspect: cellular component
Evidence codes: IBA biological aspect of ancestor; IEA electronic annotation; ISS sequence or structural similarity

Genes annotated directly (7):
- SLC35D2 (solute carrier family 35 member D2): is active in, IEA; IBA
- SLC35B3 (solute carrier family 35 member B3): is active in, IBA; IEA
- GNAI3 (G protein subunit alpha i3): colocalizes with, IEA
- SLC35A5 (solute carrier family 35 member A5): located in, IEA | is active in, IBA; IEA
- NLRP3 (NLR family pyrin domain containing 3): located in, IEA; ISS
- EGFR (epidermal growth factor receptor): located in, IEA; ISS
- MBTPS1 (membrane bound transcription factor peptidase, site 1): is active in, IEA | located in, IEA

Genes annotated directly: located in, IEA (365):
TPST1, NOTCH1, HS2ST1, GALNT3, GOLGA7B, B4GAT1, ASAP1, NDUFA9, COG3, HEPACAM2, TNKS2, EBAG9, YIPF4, SH3GLB1, NDST3, PLCE1, NOTCH3, POFUT4, TPST2, LOC722711, NAPEPLD, B4GALT4, POFUT3, MAPKAP1, BET1L,
ENTPD4, FNDC3A, ARFIP1, GALNT6, GOLIM4, ABCA7, MAMU-AG, PYCARD, MGAT5, INPP5E, SLC10A7, HS3ST5, GALNT18, SCAP, ACER3, GOLT1B, MARCHF9, SHH, KDELR1, PLD1, ZDHHC19, GPER1, MMD2, LOC114673061, RNF125,
COPZ2, GALNT10, ARL3, LOC106995452, CYTH4, RAB11FIP3, RAB30, A0A5F8AGU7, CLCN5, PXYLP1, MAMU-B, ZDHHC4, NDC1, PITPNB, GALNT1, MAMU-A, GALNT11, COPA, GRM6, GALNT12, CHST6, TMEM87B, ST6GALNAC3, GAL3ST3, MANEAL,
MYMK, VAMP7, LFNG, YIPF1, USP32, TAPBP, YIPF6, GOLPH3, CLSTN1, CHST10, ST6GALNAC5, ABCA12, LOC715737, ARFGEF2, ST3GAL5, ERGIC2, LOC708234, WSCD1, DHCR24, GALNT15, CLSTN2, B4GALT2, COPB2, PSEN1, MOSPD1,
ECE2, LOC714964, MAMU-F, GALNT14, B4GALNT2, PI4K2A, ST6GALNAC2, F6TW34, GCNT2, SLC9A8, GBA2, GABARAPL2, HAS2, TAPBPL, ATG9A, CHST7, LOC720132, DOP1B, XYLT2, HS3ST3A1, RAB12, FAIM2, COG5, SCOC, FZD5,
MAMU-I, GAL3ST1, GCNT1, NMNAT2, COG7, LPCAT2, RAB40C, YKT6, LYSET, ZDHHC8, SLC39A13, MARCHF4, COG8, RTN1, DHH, CAV2, RAB26, MFNG, IGF2R, CAV1, A0A5F8A7H3, ABCA5, VPS13B, RAB11A, GORASP2,
GORASP1, RAB11FIP5, NDST4, PKMYT1, ARMH3, SNAP29, B4GALT1, B4GALT6, CAMK1G, A0A5F7ZKL9, QSOX1, FAM20C, LOC720309, TMEM167B, PI4K2B, CHST14, TMEM59L, NDST2, TRAPPC4, PI4KB, GOSR2, VTI1A, MARCHF2, DBNL, CHST12,
LOC106996676, MAMU-A3, RAB6B, LOC702851, AP3D1, PAQR4, OAS2, COG4, CHST11, LRRK2, TMBIM1, MGAT5B, GALNT13, HS3ST6, STX6, SLC50A1, PTGES2, SEC16A, RAB33B, DIPK2A, PGAP2, TRAPPC3, ST6GALNAC6, B4GALT3, UGCG,
ABCA6, COPZ1, MPP4, GCNT7, NOTCH4, COG2, GLIPR2, TRAF3IP3, B4GALT7, SPRING1, GALNT4, ST6GALNAC4, TBC1D20, APOO, ST3GAL6, ST8SIA3, GALNT7, MGAT1, H9H2Y6, LARGE1, GCNT4, MALL, A4GNT, WLS, SCAMP3,
NDFIP1, RFNG, ST6GAL1, ITM2B, USO1, LEPROT, UBE2D4, ABCB6, CHST13, ST8SIA4, ST8SIA5, UST, ST3GAL3, GPSM1, LOC694372, RAB6A, STING1, SPPL2B, CORO7, GNPTAB, GNPNAT1, TNKS, WHAMM, LOC720351, PSEN2,
CHST9, QPCTL, LYSMD3, A4GALT, RHBDF1, ARHGAP32, PLD4, TNFRSF1A, CHST2, GOLT1A, ARCN1, MGAT4A, ZDHHC9, GOLPH3L, TMEM167A, GAL3ST2, NOTCH2, GAD2, SEC16B, GALNT17, CYTH3, ST8SIA1, GOLGA7, GALNT2, YIPF5,
GAL3ST4, OTOF, LOC100426197, RXYLT1, CLN3, CHST3, TRIM23, GCC1, HS3ST2, RAB36, ERGIC3, OSBP, MAMU-B18, B4GALT5, GALNT5, B4GALNT1, MMGT1, VAPA, COPE, MTOR, SMPD3, CUX1, CAV3, GNPDA2, GFY,
CLSTN3, CYTH2, PLA2G4A, TMED9, COG1, SURF4, XYLT1, STX18, ARFGEF1, GCNT3, SACM1L, CHST4, GALNT16, A0A5F8A6E2, ARHGAP21, ATL1, TMEM130, GALNTL6, SREBF2, ADAM10, LST1, CHST1, LARGE2, STX12, COG6,
DOP1A, TMEM59, STEAP2, LOC719702, YIPF2, SLC16A13, RHBDD2, PDCD10, LOC721575, IHH, RASGRP1, LOC723473, DRD2, GOLGA1, COPB1, SEC23A, ROCK1, SREBF1, PIKFYVE, FUT7, MAMU-E, CYTH1, LOC106996081, LPCAT1, RNF24,
GALNT9, KDELR3, SLC9D1, CHST8, ZDHHC20, TMEM87A, ST3GAL2, ST3GAL1, ICA1, STX10, STX16, CHST15, ST8SIA2, KDELR2, PLD3

Genes annotated directly: is active in, IBA | located in, IEA (49):
B3GALT6, GLG1, B3GNT7, ACER2, FURIN, UBIAD1, SYS1, RAB2A, HACE1, LMAN2, B3GNT9, HPD, GOLGA3, B3GNT2, B3GNT5, B3GALNT2, FKRP, B3GNT8, B3GALT1, RER1, PGAP3, CASD1, EMP2, B3GALNT1, YIF1B,
B3GNT4, B3GALT2, B3GALT4, MGAT2, FKTN, B3GALT5, SLC35A4, PMEPA1, ACBD3, PGAP4, B3GNT6, YIF1A, ERGIC1, NAA60, LMAN2L, MAN2A1, SGMS2, ATP2C1, B3GAT2, B3GAT3, MAN2A2, B3GALT9, PCSK7, B3GNT3

Genes annotated directly: located in, IEA | is active in, IBA (20):
- B3GAT1 (beta-1,3-glucuronyltransferase 1)
- C4H6orf89 (chromosome 4 C6orf89 homolog)
- COPG1 (COPI coat complex subunit gamma 1)
- COPG2 (COPI coat complex subunit gamma 2)
- FTCD (formimidoyltransferase cyclodeaminase)
- GOLGA5 (golgin A5)
- GOSR1 (golgi SNAP receptor complex member 1)
- MAN1A1 (mannosidase alpha class 1A member 1)
- MAN1A2 (mannosidase alpha class 1A member 2)
- MAN1C1 (mannosidase alpha class 1C member 1)
- POMGNT1 (protein O-linked mannose N-acetylglucosaminyltransferase 1 (beta 1,2-))
- RAB2B (RAB2B, member RAS oncogene family)
- SGMS1 (sphingomyelin synthase 1)
- SLC35A1 (solute carrier family 35 member A1)
- SLC35A2 (solute carrier family 35 member A2)
- SLC35A3 (solute carrier family 35 member A3)
- STX5 (syntaxin 5)
- VPS45 (vacuolar protein sorting 45 homolog)
- ZDHHC13 (zinc finger DHHC-type palmitoyltransferase 13)
- ZDHHC17 (zinc finger DHHC-type palmitoyltransferase 17)

Genes annotated directly: is active in, IBA (35):
PCSK5, A0A5F8A6Q5, RNF121, GPR89A, TMEM181, ARFGAP1, TVP23A, RNF175, UNC50, SH3BP5, LMAN1L, TVP23B, BLZF1, SEC22B, RGP1, SLC35E3, SLC35E4, SLC35D3, LMAN1, SAMD8, SLC35D1, LDLRAD4, SLC35H1, ALDH7A1, SLC35D4,
SCFD1, TEX261, HUWE1, SRGN, SLC35E2, SLC35E1, ATP2C2, IFT27, PCSK4, SLC35B4

Genes annotated directly: located in, IEA | is active in, IEA (4):
ARFGAP3, CHPT1, ARFGAP2, RHEB

Genes annotated directly: is active in, IBA; IEA | located in, IEA (4):
- SLC35B2 (solute carrier family 35 member B2)
- MANEA (mannosidase endo-alpha)
- SLC35C1 (solute carrier family 35 member C1)
- ST6GALNAC1 (ST6 N-acetylgalactosaminide alpha-2,6-sialyltransferase 1)

Genes annotated directly: is active in, IEA (6):
- PAQR3 (progestin and adipoQ receptor family member 3)
- SLC26A9 (solute carrier family 26 member 9)
- SLC2A1 (solute carrier family 2 member 1)
- SLC30A5 (solute carrier family 30 member 5)
- SLC35G6 (solute carrier family 35 member G6)
- UXS1 (UDP-glucuronate decarboxylase 1)

Further genes annotated to more specific terms (2):
HID1, CFP
